unspecified PD-1 antibody
Homo sapiens, DGIdb

Targets (14):
- ARID1A (AT-rich interaction domain 1A): JAX-CKB
- B2M (beta-2-microglobulin): JAX-CKB
- BRAF (B-Raf proto-oncogene, serine/threonine kinase): JAX-CKB
- CD274 (CD274 molecule): JAX-CKB
- CDK12 (cyclin dependent kinase 12): JAX-CKB
- CDKN2A (cyclin dependent kinase inhibitor 2A): JAX-CKB
- CTNNB1 (catenin beta 1): JAX-CKB
- FBXW7 (F-box and WD repeat domain containing 7): JAX-CKB
- KEAP1 (kelch like ECH associated protein 1): JAX-CKB
- PBRM1 (polybromo 1): JAX-CKB
- POLD1 (DNA polymerase delta 1, catalytic subunit): JAX-CKB
- POLE (DNA polymerase epsilon, catalytic subunit): JAX-CKB
- PTEN (phosphatase and tensin homolog): JAX-CKB
- STK11 (serine/threonine kinase 11): JAX-CKB
